Regulator: mmu-miR-878-5p
Species: Mus musculus
Database: RegNetwork

Targets (165):
Acly, Actg1, Adamts1, Apc, Arhgap12, Arl13a, Asb8, Atg101, Atp6v1g1, Atp6v1h, Avil, Bag3, Baz1a, Bcl11a, Bmal1, Btf3l4, C1galt1, Caml, Capn12, Ccdc160, Cd247, Celsr2, Cep152, Cfap58, Chrna7,
Clrn3, Cnot12, Col4a4, Coxfa4l3, Csmd3, Cstdc2, Ctsf, Cxcl9, Cystm1, Ddx50, Dennd2d, Dnajc25, Eef1a2, Eif2d, Eif4e, Elac1, Elk4, Epc2, Erich1, F830045P16Rik, Fam98b, Fbxw2, Fgfr1op2, Frrs1l, Frzb,
Fstl1, Fubp3, Fxr2, Gabrb1, Gata3, Gcsh, Gm10280, Gnas, Gpbp1, Gpc5, Gpkow, Gpr85, Grk5, Grm8, Gypa, Hcn1, Herpud1, Hnrnph2, Hoxd3os1, Hps5, Idh1, Igf1, Itgbl1, Itsn1, Itsn2,
Kcna2, Kif26b, Klra2, Klra3, Klrc2, Kprp, Lonrf1, Lox, Ltbp3, Mab21l1, Mbd3l2, Mboat2, Med10, Mex3c, Mns1, Ms4a4b, Myh10, Myo19, Ndufa6, Npy1r, Nr1h4, Nrep, Numa1, Pax6, Pfkm,
Phc3, Pik3r1, Pla2g4a, Plagl2, Plcxd3, Pomgnt1, Pramel39-ps, Prdx6b, Prkab2, Prss16, Psrc1, Qki, Rad23b, Rbms1, Rfx6, Rfx7, Rgs7, Rhod, Rimbp2, Rit2, Rpp25l, Rpp30, Rsrp1, Runx1t1, Scamp5,
Scmh1, Sec24b, Sema3e, Sgk1, Slc50a1, Smchd1, Sp100, Sptbn1, Srsf3, Srsf7, Ssx2ip, Stmn1, Synj2, Tbc1d32, Tcf12, Tfeb, Tiam2, Tigd2, Tmem117, Tmpo, Togaram1, Trp53tg5, Trp63, Trpm7, Ttc5,
Ttn, U2surp, Ubp1, Urgcp, Vamp4, Wdr11, Wdr20, Wdr44, Wtap, Xpnpep2, Zeb2, Zfp608, Zfp711, Zfp784, Zmym2
